# GFI1B

Organism: Homo sapiens
Source: miEAA, TransmiR Transcription factors precursor

microRNAs (4):
- hsa-mir-3610
- hsa-mir-4485
- hsa-mir-6728
- hsa-mir-6866
